Organism: Homo sapiens
Source: Enrichr library Rummagene kinases
Set type: gene sets mined from supplementary tables of open-access papers
Resource: https://rummagene.com/

Genes (28):
HGF LRP4 SYNPO2 CMTM8 CDH20 STX16 ADH1C CCL2 ADH1B TGFBI ADH1A SOCS3 ASB13 RGS16 ZFP36L1 CFD MT1X PDGFRB PDE1A MT2A COL14A1 ADAMTS9 C7 MAP3K8 FGF7
CMTM7 PI15 NPY1R

Gene set: PMC9528698-NIHMS1835045-supplement-Supp Table 28 11.Xlsx-Control TTN-Gene TTN
Study: PMC9528698
